Organism: Arabidopsis thaliana
Source: AGRIS AtRegNet

Confirmed direct targets, repressed, PMID 12923061 (3):
AT4G33870 AT3G62000 AT1G77530

Transcription factor: KNAT1 (AT4G08150)
